Curated Gene Ontology annotations of one organism
Evidence codes: ISS sequence or structural similarity

mitochondrial inner membrane (cellular component, GO:0005743)
- MT-CYB (Cytochrome b): located in, ISS

Organism: Chaetodipus hispidus
